# TOXOPLASMOSIS, CHRONIC

Organism: Homo sapiens
Source: DisGeNET, all sources
Class: Disease or Syndrome

Score below 0.1, mostly text-mined (6):
CTSL, CD46, PTS, NR2E1, IL22, IL21

UMLS: C0238472
